Organism: Homo sapiens
Source: ChEA3, ReMap ChIP-seq library
Content: genes near the strongest ChIP-seq peaks of the factor, merged over experiments

Putative targets (1445):
CIRBP, CIRBP-AS1, MALAT1, FAM174C, MIDN, IER2, STX10, MIR4530, ZFP36, PLEKHG2, FOS, ATP5F1D, EFNA2, LINC01220, SCYL1, CBARP, FBXL18, NEAT1, MIR6883, FIBP, CCDC85B, PER1, ATG101, ZNF213-AS1, H2BC3,
H3C3, H2AC4, MED29, CTSW, PAF1, H3C2, AMIGO2, PFN1, ENO3, FOSL1, PCED1B, HES7, ZNF213, EFEMP2, IRF3, BCL2L12, JUNB, VAMP2, CSNK2B, CYSRT1, GPANK1, H1-2, C6orf47, H4C2, RNF208,
MIR612, RNF224, MIR5684, ALOXE3, PPP1R14B, PLCB3, FKBP2, LY6G5B, ARHGDIA, SLC25A11, SLC34A3, C6orf47-AS1, ANXA2R, RNF167, CFL1, PDLIM5, AP4M1, BORCS6, MCM7, CCDC106, RPS16, SUPT5H, UBC, U2AF2, HMG20B,
ZNF581, MTA2, ZNF580, TMEM107, SNORD118, MIR5188, GPR137, PRMT1, NQO2, LINC01011, RGL2, ACTB, MUS81, P4HB, TUBB4B, NR4A1, MFSD12, SHC1, CKS1B, MIR4258, FLAD1, VEGFB, H4C1, ROM1, NDOR1,
TMEM203, MIR6834, AURKB, MIR4638, EML3, TRIM41, WDR46, PRDX2, PPP1R35, PFDN6, TEKTIP1, MIR6088, B3GAT3, BAG6, TPRN, TBC1D17, DDA1, ABHD8, APOM, DNAJC4, ZCWPW1, ANAPC11, MIR6873, CHMP2A, MEPCE,
ALYREF, H3C1, MIR106B, TUT1, PNKP, MIR93, AKT1S1, GPR108, TRIP10, MIR25, ZNF784, UBE2M, U2AF1L4, IGFLR1, PSENEN, MZF1-AS1, MIR6791, MIR6807, FDPS, TRIM28, RN7SL525P, SNORA9, KLF16, CIMIP2A, DUSP1,
SNHG15, RUSC1, TLCD1, BAD, RUSC1-AS1, LIN37, EIF4A1, TFAP4, SNORA48, NEK8, CCDC51, TMA7, ATRIP, RNASEH2A, PTBP1, AIP, MYO1G, NANOS3, SNORD10, SNORD4B, LINC01836, SNORD42A, CNPY4, LY6G5C, TAF6,
SNORA67, SNORD4A, TRPT1, MIR23A, ZBTB45, ANKMY1, CD68, GP1BA, QRICH1, MIR27A, RNPEPL1, RHOT2, MIR6737, MIR5088, CREB3L4, SNORD42B, NUDT22, MIR24-2, STUB1, JMJD8, CAPN10-DT, CAPN10, LINC00324, POLR2G, STPG3,
SCAF1, RNU6-993P, SLC39A1, IER3, RHBDL1, IER3-AS1, FLOT1, ESRRA, MRPL49, ZNHIT2, COPS6, MIR6890, FAU, RPL23A, KCNK4, STPG3-AS1, CATSPERZ, ATF4, TRMT112, PRDX5, ZBTB3, H1-1, ZNF865, EIF1, WDR24,
ZNF205, NELFB, REXO1, FOSB, ZSCAN16-AS1, ZKSCAN8, GADD45B, PHF23, RAB34, RRAS, SPATA2L, MIR6752, TAF6L, PKLR, QARS, C11orf68, PYGO2, TAPBP, CCDC77, MPDU1, DRAP1, KDM5A, CRTC2, MBLAC1, TPD52L2,
RNU7-1, C3, PTPN6, RALY, GABARAP, RALY-AS1, PPP1R18, LENEP, B3GALT4, TMEM134, ZFP36L1, C12orf57, PIGO, DVL2, RN7SL353P, NR4A3, DUSP28, FIZ1, RPS19BP1, PLXNB1, TM7SF2, ELP5, NRM, CTDNEP1, GBA1,
ESYT1, ZC3H10, WDR90, TRIM7, ZNF524, MIR6751, SERPINE1, RPL41, C11orf98, CSKMT, SNORA57, ING1, CARS2, MOGS, SENP3-EIF4A1, ZSCAN16, STOML2, KIAA0753, ZBTB22, TXNDC17, MRPL53, JMJD6, METTL23, SNRPD1, ANO8,
MZF1, GTPBP3, SEPTIN9, SIPA1, CCNL2, MDC1-AS1, ABHD16B, MDC1, UQCC3, SENP3, ZDHHC5, HM13-AS1, RNU6-384P, ACTRT3, TERC, VPS9D1-AS1, RHOF, GGA1, ALDOA, MYNN, SNORD96A, LBHD1, TMOD4, AURKAIP1, RNU5D-1,
SYVN1, MIR4690, TUBB, SNORD95, VPS72, INTS5, NPB, CCM2, LINC01089, ABHD17A, MRPL34, CRIP1, TEDC1, TPM4, GANAB, RN7SL657P, ZBTB35, ANKRD13D, ZNF3, JTB, SETD1B, FANCG, PTOV1-AS2, CDKN2C, FAF1,
MIR200CHG, ERCC1, GFUS, MRPL20, HSPB6, ZNF384, PROSER3, TREX1, LTBP4, UBXN1, KMT2B, TM4SF1-AS1, TM4SF1, HMBS, MIR200C, FBXL16, MIR4489, MIR4750, MIR141, MIR181C, SPAG7, TTC9C, RPL35, ARPC5L, BTF3L4,
WBP1, ZNF276, MIR181D, TXNDC12, MAF1, PSRC1, VPS9D1, STXBP2, HNRNPUL2-BSCL2, LINC01775, LINC01855, HNRNPUL2, PARP16, RNU5A-1, TNFSF13, JUN-DT, PPP4C, UCKL1, MIR4745, NR4A2, JUN, DAXX, RNU5B-1, VPS52, SERTAD1,
RPS18, PYCR3, LINC02166, LYSMD1, TRAF4, CDK17, MYL12B, TOB2, ZNF696, INO80B-WBP1, ZNF689, INO80B, PCP2, ANKRD40, ENTREP3, PPP1R15A, LYPLA2, PCSK4, REEP6, UCKL1-AS1, TLCD3B, MFSD11, TMEM179B, SLC27A5, ING4,
HOXC-AS1, HOXC-AS2, ARID3B, PET100, RNA5SP146, CCNL1, WDR97, ADAMTSL5, LENG9, OCEL1, LENG8-AS1, MIR636, XAB2, MAT2A, SHARPIN, MYADM, MED31, MIR21, LENG8, MYL12A, C17orf100, PIP5K1A, TXNDC12-AS1, GIPC3, C19orf25,
HOXC9, ID1, DCAF1, METRN, PITPNM1, SLC35A2, PROCA1, SRSF2, MSMP, RGP1, GBA2, LRRN4CL, PLP2, RNU6-927P, H2AX, SOX15, SF3B6, FAM228B, THBS3, RPL8, SEMA3F-AS1, MINCR, EPN1, GALE, MIR6850,
BEST2, MTX1, SCARNA12, ARF4-AS1, SSH3, DDX3X, RACK1, ANTKMT, ESCO1, TIMM17B, PQBP1, RNU6-450P, KIF2C, SH2D3A, PRR14, TMEM88, SCAMP3, ADM5, CYB5D1, MIR6864, SELENOS, ARMC7, RNU5F-1, SNRPA1, HCG20,
MIR6748, FAM32A, APRT, DHX16, ARF4, S100A6, ZBTB7B, RTEL1-TNFRSF6B, MIR3193, SEMA3F, LINC01569, MIR6865, PPM1N, TTC31, SHKBP1, MIR196A2, ZNF512B, MIR324, ZNF34, RTEL1, STMN3, CCDC142, VPS11, VTRNA1-1, SSNA1,
SFN, PIM2, MCRIP2, ANAPC2, USE1, ZNF517, METTL26, CYC1, MIR647, RN7SL182P, HOXC6, SERPINB1, LRRC24, RECQL4, SLC33A2, LRRC14, VCP, CHMP4A, LMNB2, TMEM223, NPRL2, ZMYND10, CYB561D2, ZMYND10-AS1, C8orf82,
WDR38, PITHD1, RASSF1, ELOA-AS1, IBA57-DT, GJC2, IBA57, MAGIX, ZNF672, VTRNA1-2, LINC01962, CDK2AP2, PHF5A, GGCX, VAMP8, PBXIP1, CRACR2B, PNPLA2, EGR3, SERPINB6, MDP1, MIR6514, USP19, ACO2, S100A5,
MIR1914, PIANP, KDM6B, PLEKHA4, RNU6-1337P, RN7SL693P, BHLHE40-AS1, PHB2, RN7SKP11, MIR4749, RN7SL395P, EMG1, BHLHE40, GON7, UBR7, LYSET, MIR589, MOAP1, RAD9A, ZNF764, SETD5, ITGB1-DT, GNG3, HOXC-AS3, TP53I3,
RAB13, GDF15, PA2G4, SH3BP5L, HAGHL, MIR3189, CCDC78, HOXC10, MIR5787, MIR3124, MIR4520-1, GPR62, GPAA1, CLDN7, OR7E47P, GTF3C2, BSCL2, COPS7A, ZNF446, TSSK4, RWDD2B, RASSF1-AS1, NEDD8, NEDD8-MDP1, GMPR2,
SNORA24B, HEXIM1, SLC16A5, NACC1, ZNF579, ZNF688, E4F1, THUMPD3-AS1, RHPN1, RHPN1-AS1, URM1, DDX39B-AS1, FBRS, DUSP6, SCAMP4, ADAT3, DDX39B, PRR7-AS1, PRR7, TM2D3, RN7SL265P, STX1A, AP1S2, SAMD10, BICDL3P,
SEPTIN10, GLRX3, DLG4, TERF2, PRAF2, CPT1C, SOWAHC, SNORA71E, SNORA60, CDK13, RN7SL619P, PEX26, MXRA7, FBXO36, SNHG11, ISG20L2, CDK10, PJA2, YPEL4, CAPN15, SNORD84, C10orf143, GATAD2A, ZMAT2, SLC4A7,
TP53, MED22, SURF6, RPL7A, MGRN1, USHBP1, LINC00235, LIPH, ASXL2, MRPL24, SLC25A6, METTL25B, VDAC2, SYCE3, GNAI2, RFX3, MIR4754, ZNF837, RPS5, HARS1, PPP1R9B, DLG1-AS1, HARS2, RTN2, LDLR,
BNIP2, CLK2, UBALD1, PTPN12, MIR6847, TRMT1, C2CD2L, PARP3, CD151, TRIP12, ZFAND6, RRP9, RFX3-DT, CRIP2, SCAF11, NR2F6, RNASE4, VASP, PRPF6, SNORD24, CCDC88B, ANKLE1, DLG1, EGR1, RN7SL126P,
WRAP53, ANG, GEN1, KDM3A, HCN3, RNU6-781P, KNL1, PNN, DENND1A, IRF2BPL, CLP1, HM13, SMIM10, PGP, RPUSD2, MIR4645, POLR2H, SNORD36B, EXOSC4, CLCN2, PRP4K, PCIF1, DCLRE1C, HES1, DCAF11,
MZB1, RAB2B, TOX4, SNORD36A, DNAJC9-AS1, RNPEP, SEMA3B-AS1, RELA, MKLN1, WFIKKN1, MIR4646, LINC-PINT, HOTAIR, VTRNA1-3, SEMA3B, MEF2D, SNORD36C, NRL, LUC7L3, SNORA78, RNF151, ZNF324, SNHG9, EEF1D, SNORA52,
TBL3, NGLY1, RPS2, ZNF785, DNAJC9, SECISBP2, PRX, FTH1, PSMC3IP, H4C8, MLX, RNU6-2, USP16, GPR152, H2BC12, C19orf53, ABHD11, TMEM115, TM9SF1, TMEM259, FBXW9, ATP6V1G2-DDX39B, PPP1R13L, UCA1-AS1, LIX1L,
S100A3, TBC1D22A, PTOV1-AS1, ANKRD34A, CDT1, NFKBIL1, MIR7155, H2AC12, CABP4, PROB1, POLR1G, PTK6, POLR3GL, GET3, TRAPPC6B, ALKBH6, GLI4, RPS27, LINC02870, MIR4284, RMDN3, B4GALT1-AS1, TSEN54, ZNF629, INF2,
ARC, TOR4A, CEP95, NUBP2, MIF4GD, CIB3, TNPO2, PPP1R11, S100A4, GPX4, HYOU1, MIR3143, FMNL1, MEIG1, DENND4B, HEXIM2, B4GALT1, SNORD117, ARL16, SNORA64, BRICD5, GCHFR, CASKIN2, MIR92B, AP1M1,
GPATCH4, PIDD1, ZNF77, TUBA1B, HGS, PTP4A2, RPLP2, TRIR, MIEF1, MBNL1-AS1, HOXC11, GUK1, RNU6-807P, FBXO31, DNASE1L2, MRPS16, TECR, MIR4797, BIN3, POLD4, SNORD41, HSPE1, RTL8B, NAA15, ZNF623,
SNORA10, GPS2, TIGD5, CCDC120, MAP1LC3B, HSPE1-MOB4, EIF4G1, PCNP, LSM4, LGALS1, TGFB1I1, DYNC2I2, RNH1, LINC00106, HMGN4, LINC02453, GPT, ABHD14A, ASB1, PRR12, NELFE, UPF3A, SKIC2, NDUFC1, NOSIP,
GLIS2, ATP6V1G2, PTOV1, EEF1G, EIF2B4, SNX17, ACADVL, ALKBH2, UNG, NT5C, STAT1, MIR3153, CCDC32, AHNAK2, RPL24, PPP6R3, SNRPD2, QPCTL, SNORA70H, MIR6786, MRPL12, DDX5, CATSPERH, POGLUT1, TIMMDC1,
MIR5047, VPS51, MNT, MUC1, TMEM39A, DAPK3, OXSM, CKS2, EIF5A, MIR3064, POLR2E, PRICKLE3, NXNL2, TINF2, HOXC8, VAV1, ACTMAP, SNRPA, TFE3, NOL12, ABHD16A, MIR6853, KXD1, UCA1, WDR55,
RNY4P36, CDC42EP5, PCBP4, IL24, PHLDA3, ATXN1, TNFSF9, MRPL48, KTI12, RECQL5, LINC01970, BTBD2, RAVER1, SMARCD2, SAT1, SAP30BP, RTKN, H4C9, SNORD59A, TNFRSF6B, TLN1, BAZ2A, CREB3, RN7SL15P, ABHD14A-ACY1,
FAM174B, SEC24A, TOP1MT, ITGB1, SLC23A1, CSRP1, ARMC5, GPR35, TUSC2, GMPS, CHAMP1, AGAP2, ZNF165, SERTAD3, RN7SKP239, ATP5F1B, LLGL2, PICALM, RNF39, PLTP, CLBA1, BCL10, CNN2, GGA3, BLTP2,
NDUFB10, KRT7, SNORD66, FAM131A, ZNF747, SLC16A3, DHPS, LTN1, ZSWIM4, PRKCG, SAR1B, MCL1, SURF2, MARCHF9, AGBL5-IT1, SURF1, MRPS7, OST4, CCDC107, POLG2, LRRC25, MIR3655, NDUFA2, CYSTM1, EME2,
GASAL1, MRPS34, RNF181, RN7SL262P, COQ9, NKTR, CIAPIN1, BLOC1S2, SPG7, MIR1236, DND1, MIR3187, FERMT3, PRCC, FASTKD4, SEC22C, ANKRD11, B4GAT1, BRMS1, TOR2A, RNF225, TUBA4B, SYNE4, CDK4, TRABD2A,
COASY, ACIN1, IK, VAMP5, C2orf68, NOXO1, GFER, DDX49, NTAQ1, RER1, ATN1, MORN1, RNU4-52P, GPN2, AGBL5-AS1, NAXE, TMEM150A, USP39, COPE, C14orf119, ATAD2, H2BC8, H2AC8, H3C6, YBX2,
LINC00659, TSPAN31, CUL4A, PCYT2, RIMOC1, MIR5587, NAA60, SLC29A2, KLHDC7B, PCID2, LINC02323, THEM6, WASL, ZNF597, RTL8C, ERVK3-1, TNFSF12-TNFSF13, TMSB10, LTBR, H4C5, POFUT4, SIT1, CD72, SYF2, PHF10,
ADAM10, LAMTOR4, RAB11B, DPP3, CHERP, C15orf62, ZNF341-AS1, SRMS, MXRA8, POLR2L, CHMP4B, MIR6886, CLCF1, CDKN2A, ZNF687, MIR4999, PDE12, ADAMTSL4-AS1, PRRG2, TNFSF12, PXMP2, SLC2A4, TSPAN4, RNA5SP473, ISG20,
C6orf120, POLE, CDKN2B-AS1, NME3, TRMT10C, BABAM1, RPL3L, WDR27, SNHG17, ZNF497, FNDC11, ADO, RNU6-476P, TBX6, RN7SL499P, TYW2, SCNM1, TMPO, ZC3HAV1, RAB11B-AS1, SGCA, TIPE2, MIR3188, SNORA5B, ERMP1,
IPO4, RN7SL215P, ACY1, RN7SL146P, ABHD14B, WHR1, SNORD37, TMPO-AS1, PCNX3, SLC38A2, PPP1R27, CWF19L1, MLST8, POLR1HASP, MTAP, JUND, ZFC3H1, UBE2N, MIR4710, RNU11, SNORA5C, PGPEP1, THAP2, UTP11, MYG1,
MIR4309, RALGAPB, MAP3K11, SYNGR3, ICAM3, MCCD1, SNORA5A, DOT1L, DXO, AEN, ATP5PD, HGH1, MRGBP, RNU5E-1, AP3D1, PLA2G15, ZBTB6, AP1S1, ATOSB, CORO1B, LBX2-AS1, ACRBP, FBXO46, TFAP2A-AS1, CDC6,
SCNN1A, MRI1, RN7SL513P, RAD54L2, PAN2, CNPY2, AGAP2-AS1, IL23A, C22orf46P, FLYWCH2, FLT3LG, SMARCC1, RPL13A, DLGAP1-AS2, LINC00592, OXLD1, EEF2, PIH1D1, PLCD3, RN7SL600P, LINC02560, GNG5, LINC02874, RNU5E-4P, TUBA4A,
LBX2, RNU6-1311P, INTS1, ACTG1, RPS6, GSK3A, CDCP1, FTSJ3, LATS1, TCIM, ELL, ALDH16A1, FKBP8, ASMTL-AS1, CCDC137, ZSCAN22, SNORA71D, PTRH1, IRF4, TULP2, ZNF7, ECI1, UBA52, RN7SL385P, FHL3,
MIR6792, CHCHD1, RMP64, EXOC3, ACBD4, EXOC3-AS1, ZNF263, LINC00921, H1-3, ZSWIM8, MIR6851, RNU2-23P, CSNK1G2, MIR4505, RARA, ARL2, TAF12-DT, ARL2-SNX15, PFDN5, TAF3, TAF12, RN7SL473P, DNAJB2, NUTF2, H2BC10,
ZNF224, ZNF584, FDX2, RN7SL652P, ZNF324B, MCRIP1, RNU4ATAC15P, ZSCAN10, RN7SL2, TBP, MOB4, ZNF692, JAK3, MAZ, MYL6B, TRIAP1, GATC, PSMC5, SMIM7, NXF1, PRSS22, RN7SL573P, CENPT, S1PR4, LINC02288,
G6PD, WNK1, H3C8, NUCB1, TOR1A, LAMTOR1, GAPDH, INE1, CDK16, USP11, H3C7, H4C7, H4C6, PSMB1, EIF2AK3, ZNF217, MIR6872, TKFC, BRI3, CFAP119, EMILIN1, ETF1, LY6G6F, TECPR1, ZBTB11,
SNU13, LMNB1, FRMD8, NAB2, DDIT3, LZIC, CYB5B, LMNB1-DT, PSMD2, WDR81, THAP7, NMNAT1, CALM2, NEMP1, NDUFS7, THAP7-AS1, PLK5, DPAGT1, SLC5A2, H2AC11, SNORD32A, CPT1B, MIR22HG, SEC24C, MBD6,
MIR6787, RNF40, KRT7-AS, MIR6832, SLC25A10, VPS18, SLC33A1, ZFPL1, MIR616, RN7SL472P, CCDC57, RNU6-902P, ESRP2, CIAO3, ZNF284, H2BC9, CDCA5, POLR1H, TMCO6, TMEM38A, ZSCAN9, PCSK7, H2BC11, UBA1, SSR2,
RNF41, NABP2, SNORA70, TMEM126A, HSPD1, MEIOSIN, RNF214, NPW, RIN1, ZNF598, SPATA24, STT3A-AS1, C1orf52, HNRNPA1, SNORD33, CBX5, ORAI3, COPS2, GALK2, DHX30, DECR1, MIR4502, RC3H2, SUPT6H, MAP3K5,
GRK2, MT2A, C20orf181, ZNF768, MIR6879, SNORD34, RN7SL391P, LSR, SDF2, MIR330, CYB561A3, DDB1, TMEM138, MIR22, CSRNP1, H2BC7, ZBED11, FBXL5, VCL, SNORD35A, GLB1L, THAP11, STK16, CASKIN1, TIMCC,
GRIPAP1, H2AC7, ZBTB11-AS1, MIR1293, NOL6, ERF, NUP160, WWP2, ZNF184, MIR130A, KCTD16, MIR639, KRTCAP2, YIPF5, SCARNA16, RNU6-220P, DEDD, MIR6516, PXN-AS1, IKBKG

Transcription factor: ELK4 (ETS transcription factor ELK4)
